microRNA set: GO0007089 traversing start control point of mitotic cell cycle
Species: Homo sapiens
Database: miEAA, miRWalk GO mature

microRNAs (31):
- hsa-miR-10b-5p
- hsa-miR-142-3p
- hsa-miR-605-5p
- hsa-miR-193b-3p
- hsa-miR-210-3p
- hsa-miR-221-3p
- hsa-miR-197-3p
- hsa-miR-3929
- hsa-miR-18b-5p
- hsa-miR-361-5p
- hsa-miR-302d-3p
- hsa-miR-615-3p
- hsa-miR-125b-5p
- hsa-miR-103a-3p
- hsa-miR-504-5p
- hsa-miR-34a-5p
- hsa-miR-155-5p
- hsa-miR-501-5p
- hsa-miR-23b-3p
- hsa-miR-145-5p
- hsa-miR-143-3p
- hsa-miR-124-3p
- hsa-miR-885-5p
- hsa-miR-26b-5p
- hsa-miR-484
- hsa-miR-32-5p
- hsa-miR-92a-3p
- hsa-miR-25-3p
- hsa-miR-376a-3p
- hsa-miR-26a-5p
- hsa-miR-361-3p
